Organism: Danio rerio
Source: Gene Ontology annotations
Aspect: molecular function
Evidence codes: IDA direct assay; IMP mutant phenotype

Genes annotated directly (2):
- ptena: enables, IMP PMID:16193492; IDA PMID:17704803
- ptenb: enables, IMP PMID:16193492; IDA PMID:17704803

Further genes annotated to more specific terms (21):
plppr1 lpin1a lpin2 lpin1b plppr3a plppr5a plppr2b zgc:123305 plpp1a plpp4 sgpp1b plpp1b plppr3b plppr4b plppr4a plpp5 plpp2a sgpp1a plpp3 plpp2b plpp6

GO term: lipid phosphatase activity
Catalysis of the reaction: a phospholipid + H2O = a lipid + phosphate.
Identifier: GO:0042577
Parent terms: is a phosphatase activity
Child terms with annotated genes: phosphatidate phosphatase activity (19); sphingosine-1-phosphate phosphatase activity (3)
